Organism: Candida parapsilosis CDC317
Source: Gene Ontology annotations
Aspect: biological process
Evidence codes: IEA electronic annotation

Genes annotated directly (1):
- SPE3 (spermidine synthase): acts upstream of or within, IEA

Further genes annotated to more specific terms (1):
- SPE1 (ornithine decarboxylase)

GO term: polyamine metabolic process
The chemical reactions and pathways involving polyamines, any organic compound containing two or more amino groups.
Identifier: GO:0006595
Synonyms: polyamine metabolism
Parent terms: is a biogenic amine metabolic process
Child terms with annotated genes: polyamine biosynthetic process (1)
